Organism: Homo sapiens
Source: Enrichr library Rare Diseases GeneRIF Gene Lists
Set type: genes associated with a disease
Resource: https://www.ncbi.nlm.nih.gov/gene/about-generif

Genes (35):
- MRAP2 (melanocortin 2 receptor accessory protein 2)
- CYB5A (cytochrome b5 type A)
- NR3C1 (nuclear receptor subfamily 3 group C member 1)
- CYP11B1 (cytochrome P450 family 11 subfamily B member 1)
- ACD (ACD shelterin complex subunit and telomerase recruitment factor)
- HSD3B2 (hydroxy-delta-5-steroid dehydrogenase, 3 beta- and steroid delta-isomerase 2)
- SLC6A4 (solute carrier family 6 member 4)
- AKAP13 (A-kinase anchoring protein 13)
- MC2R (melanocortin 2 receptor)
- HLA-DQA1 (major histocompatibility complex, class II, DQ alpha 1)
- NPHS2 (NPHS2 stomatin family member, podocin)
- CYP11A1 (cytochrome P450 family 11 subfamily A member 1)
- PRF1 (perforin 1)
- HLA-DRB1 (major histocompatibility complex, class II, DR beta 1)
- WNK1 (WNK lysine deficient protein kinase 1)
- MRAP (melanocortin 2 receptor accessory protein)
- FGF23 (fibroblast growth factor 23)
- CYP21A2 (cytochrome P450 family 21 subfamily A member 2)
- RBM28 (RNA binding motif protein 28)
- CYP11B2 (cytochrome P450 family 11 subfamily B member 2)
- HLA-DQB1 (major histocompatibility complex, class II, DQ beta 1)
- MCM4 (minichromosome maintenance complex component 4)
- SFTPC (surfactant protein C)
- TGFB1 (transforming growth factor beta 1)
- NNT (nicotinamide nucleotide transhydrogenase)
- LEPR (leptin receptor)
- NR3C2 (nuclear receptor subfamily 3 group C member 2)
- SGK1 (serum/glucocorticoid regulated kinase 1)
- CDC42 (cell division cycle 42)
- TXNRD2 (thioredoxin reductase 2)
- AKT3 (AKT serine/threonine kinase 3)
- PRKDC (protein kinase, DNA-activated, catalytic subunit)
- POMC (proopiomelanocortin)
- STAR (steroidogenic acute regulatory protein)
- LEP (leptin)

Gene set: Glucocorticoid deficiency familial
